# mitochondrial mRNA catabolic process

Organism: Homo sapiens
Source: miEAA, miRPathDB GO Biological process mature

microRNAs (1):
hsa-miR-155-5p
